# tyrosyl-tRNA aminoacylation

Organism: Bos taurus
Source: Gene Ontology annotations
Aspect: biological process
Evidence codes: IEA electronic annotation

The process of coupling tyrosine to tyrosyl-tRNA, catalyzed by tyrosyl-tRNA synthetase. The tyrosyl-tRNA synthetase is a class-I synthetase. The activated amino acid is transferred to the 2'-OH group of a tyrosine-accetping tRNA. The 2'-O-aminoacyl-tRNA will ultimately migrate to the 3' position via transesterification.

Genes annotated directly (2):
- YARS1 (tyrosyl-tRNA synthetase 1): involved in, IEA
- YARS2 (tyrosyl-tRNA synthetase 2): involved in, IEA

Identifier: GO:0006437
Parent terms: is a tRNA aminoacylation for protein translation
Child terms with annotated genes: mitochondrial tyrosyl-tRNA aminoacylation (1)
